Curated gene-disease associations, DisGeNET
Organism: Homo sapiens

Mucolipidosis III Gamma: GNPTG
Mucolipidosis Type IV: MCOLN1
Mucopolysaccharidosis I: IDUA
Mucopolysaccharidosis II: IDS
Mucopolysaccharidosis IV: GALNS, GLB1
Mucopolysaccharidosis V: IDUA
Mucopolysaccharidosis VI: ARSB
Mucopolysaccharidosis VII: GUSB
Mucopolysaccharidosis type IVB: GLB1, GALNS
Mucopolysaccharidosis, MPS-IV-A: GALNS, GLB1
Muenke Syndrome: FGFR3
Mulibrey Nanism: TRIM37
Mullerian Aplasia and Hyperandrogenism: WNT4
Multidirectional Nystagmus: RPGRIP1
Multifocal pattern dystrophy of retinal pigment epithelium simulating fundus flavimaculatus: PRPH2
Multiminicore Disease, Moderate, with Hand Involvement: RYR1
Multiple Acyl Coenzyme A Dehydrogenase Deficiency: ETFDH, ETFA, ETFB
Multiple Chemical Sensitivity: SOD2
Multiple Endocrine Neoplasia: RET, CDKN1B, MEN1
Multiple Endocrine Neoplasia Type 2a: RET
Multiple Endocrine Neoplasia Type 2b: RET
Multiple Endocrine Neoplasia, Type IV: CDKN1B
Multiple Hemangioblastomas: HIF1A, NDRG1
Multiple Pterygium Syndrome, Autosomal Dominant: MYH3
Multiple Sclerosis, Acute Relapsing: APOE
Multiple Sclerosis, Relapsing-Remitting: APOE
Multiple Sulfatase Deficiency Disease: SUMF1
Multiple Synostoses Syndrome 3: FGF9
Multiple System Atrophy: COQ2
Multiple endocrine neoplasia type 4: CDKN1B
Multiple epiphyseal dysplasia type 1: COMP
Multiple epiphyseal dysplasia type 5: MATN3
Multiple fibrofolliculomas: FLCN
Multiple gastrointestinal atresias (disorder): TTC7A, ADA
Multiple renal cysts: VHL
Multiple self-healing epithelioma of Ferguson-Smith: TGFBR1
Multiple self-healing squamous epithelioma: TGFBR1
Multiple synostoses syndrome 1: NOG, FGF9, GDF5
Multiple synostosis syndrome: NOG, GDF5, FGF9
Multiple tumors: SDHC, SDHAF2
